# sensory perception of sweet taste

Organism: Rattus norvegicus
Source: Gene Ontology annotations
Aspect: biological process
Evidence codes: IBA biological aspect of ancestor; IDA direct assay; IEA electronic annotation; ISO sequence orthology

The series of events required to receive a sweet taste stimulus, convert it to a molecular signal, and recognize and characterize the signal. This is a neurological process.

Genes annotated directly (7):
- Calhm1 (calcium homeostasis modulator 1): involved in, IEA; ISO
- Gnat3 (G protein subunit alpha transducin 3): acts upstream of or within, ISO | involved in, IBA
- Itpr3 (inositol 1,4,5-trisphosphate receptor, type 3): acts upstream of or within, ISO
- Reep2 (receptor accessory protein 2): acts upstream of or within, ISO
- Rgs21 (regulator of G-protein signaling 21): involved in, IEA; ISO
- Tas1r2 (taste 1 receptor member 2): acts upstream of or within, ISO | involved in, IDA PMID:11917125; IBA; IEA; ISO
- Tas1r3 (taste 1 receptor member 3): acts upstream of or within, ISO | involved in, IDA PMID:11917125; IBA; IEA; ISO

Identifier: GO:0050916
Synonyms: sweet taste perception
Parent terms: is a sensory perception of taste
Child terms with annotated genes: detection of chemical stimulus involved in sensory perception of sweet taste (2)
